Organism: Homo sapiens
Source: CellMarker 2.0
Tissue: Spleen
Condition: normal

Marker genes (5):
- CD74 (CD74 molecule): experiment (PMID 34872616)
- CLEC9Q: experiment (PMID 34872616)
- CST3 (cystatin C): experiment (PMID 34872616)
- LYZ (lysozyme): experiment (PMID 34872616)
- THBD (thrombomodulin): experiment (PMID 34872616)

Cell type: CLEC9A+ dendritic cell, Spleen
Papers: geneBasis: an iterative approach for unsupervised selection of targeted gene panels from scRNA-seq. Genome biology 2021 (PMID 34872616)
